Organism: Homo sapiens
Source: Gene Ontology annotations
Aspect: cellular component
Evidence codes: TAS traceable author statement

Genes annotated directly (2):
- CX3CR1 (C-X3-C motif chemokine receptor 1): located in, TAS
- NUCLEOLIN (nucleolin multifunctional protein): located in, TAS

GO term: macropinosome membrane
The lipid bilayer surrounding a macropinosome.
Identifier: GO:0160056
Parent terms: is a endosome membrane; part of macropinosome
